# COGAR359

Organism: Homo sapiens
Source: Harmonizome dataset DepMap CRISPR Gene Dependency
Set type: cell line
Association: gene-cell line associations by sensitivity of cell line to gene knockdown
Measurement: relative cell proliferation

Atypical Teratoid/Rhabdoid Tumor cell line (Cancer Dependency Map)

Genes (563):
ACOT7, SPNS3, IFT25, ARHGEF4, E2F7, SYBU, PPP1R3C, DCAF5, IGF2BP3, BTG3, KCNK1, DENND2B, GLI3, KLHDC3, HEBP2, SH3YL1, OR52N1, MAML3, SLC28A1, METRN, ABHD1, LILRB5, PEX11A, NPAS3, PCK1,
ECHS1, VSX2, TTC5, FAM241A, BANK1, OR2D3, HFE, ZNF584, CFB, SH3GLB2, CNTRL, ADGRA3, ISX, CSF1R, TCP11, PTHLH, MCRIP2, KCNQ4, DNAJB2, NCAN, IQGAP2, CCL20, SLC26A1, MIEF2, BACH2,
HPCAL1, POPDC1, BCL2L2, NMB, LIMCH1, PPP1R3D, GATAD2B, NPFFR1, RNF44, CUTC, INO80C, FSTL5, ZDHHC23, ZFAND3, SSPN, NABP2, AUTS2, ERP29, DIP2A, PCLAF, PRDM16, ZNF283, UBE2F, KLK12, HEXD,
RASSF1, CDK5RAP2, UBE2R2, FRAT2, ZNRF4, VAMP2, STARD13, KMT2C, COQ10A, RASGRF1, EPS8L2, GPLD1, TRAPPC6A, PRDM8, PTOV1, MYCN, GRID2, KRTAP10-8, WIF1, SMC1B, VWA1, APOL3, GARNL3, KRT85, SYT8,
PDPN, RCAN1, PTRH1, CCND2, FPR2, C8G, SPATA13, SH3GLB1, RPUSD1, LIPI, UGDH, PLA2R1, ECM1, TM6SF1, DNAJC15, MARCHF8, ADAM9, OR11H4, IQCC, MCF2L2, GGT5, EGFL6, SPOCK2, TMEM200B, MINDY2,
TCEAL4, POU3F3, DZIP1, TBC1D17, ZIC1, PROSER1, SLCO6A1, CFAP69, MC1R, S1PR2, HSPA12B, BRD9, PCDH12, MTHFS, SEMA6B, APOBEC3H, NLRP7, SFRP5, OSTM1, TTC23L, TUBB2B, MAP3K2, EOLA1, PCNT, HELZ,
ARSA, NRP2, KLK7, C6orf62, TAF1L, SOWAHD, PUM1, DHX32, TBX19, SCN11A, HENMT1, C1QL4, ANKRD62, GABRP, KRTAP5-10, CLEC4D, PDGFC, UBA7, CD69, HPX, OPRK1, VKORC1L1, FAM13A, AEN, FOXP3,
DYRK4, TMEM42, BDH2, TOPORS, LRMDA, RASSF3, MORF4L1, TMEM222, ZNF423, STAU2, NEURL2, SNAI1, MAP7, ITGA8, NETO1, ZC3H7A, SLC44A1, PRSS48, DEUP1, ZNF558, KLHL2, CDC42EP1, USP35, CIB3, HIPK1,
TMEM79, KRT36, PLA2G6, VWA8, CEP112, SLC9A4, CEP295NL, WSB2, SGPL1, DDX25, NHSL3, FNDC11, POU5F1, SCAPER, MAP3K3, BAIAP2, ZNF613, PRRC2C, MYH1, RNF32, EZH2, UBE2Q1, OR2J2, IDI2, GPD1L,
ITGB1BP2, SLC50A1, SLC7A11, MYPN, C19orf33, MBD6, PRR16, MACROH2A2, PFKL, EHD4, RILPL2, IFT20, KLK11, PRR35, SPATA2, ZMYND11, SNX14, MAFG, KRTAP4-4, NR5A1, RAD23A, VXN, CRIP3, CLPSL2, RABEP2,
RNF146, NMRK2, KHDRBS1, FHIT, PUM2, TMEM218, CRIPT, DMBX1, TDP2, GSTO1, EXOC3L1, PIP4K2A, TMPO, YAF2, CUX1, TSSK3, ZNF580, CLCN7, CLCA1, ARHGAP22, IFT140, SLC6A7, LHX2, RUBCN, PSMB10,
NEFH, LIG4, PRB2, SLC35G6, ZNF124, TMEM276, SIRT5, TMED1, WBP1L, SEPHS1, HEATR6, HLA-DPA1, WNT8A, GPR135, RPS6KB1, MECP2, C6orf15, VPS37C, FETUB, H4C3, SPATA21, SPMIP5, CORO2A, H2BC7, CYP11A1,
H2BC10, PHTF2, VWC2, COL16A1, OR52I1, PDGFRL, TBC1D10B, DCLK1, AUNIP, RAVER1, ASB16, SLC20A1, SREK1, STKLD1, GLRX, ZNF619, ZCCHC13, ALPK1, WDR89, OSBPL7, MIB1, BEX3, TRIM33, FUT5, DALRD3,
NHEJ1, INHA, LRRC7, RCN3, ADAM19, DIP2B, CABYR, HOOK2, SCRN2, SERPINF1, SACK1A, ZNF155, LIN37, KRTAP19-6, RGS7BP, TBC1D23, TTC9B, FOXK1, SYT6, FGR, DSTYK, KISS1, ZNF517, C11orf86, FGF23,
SMARCD1, ANXA7, COX8C, HPGD, VWC2L, TICAM1, PPCDC, LVRN, IQCF6, CPEB4, ZNF460, PPM1D, VAT1, SEC24A, TDP1, UBAP2L, ADRA1A, CCDC8, TNFRSF21, SLC16A1, VSNL1, AK1, CCDC166, SPMAP1, ZIC5,
LDB1, MAL, JADE1, TMCO6, OMA1, GPC2, MECR, GFAP, ABCB9, SEMA5B, TPCN1, KRTAP10-2, S100A1, CPM, NR6A1, EXT2, MGARP, LAMB4, PSME3, GDE1, SLC48A1, HOXC13, HRH2, CD163L1, KIF15,
ZDHHC1, OR4K14, GOLM2, AKT1S1, CHTOP, ABTB1, CHST3, CRISPLD2, UTF1, CPB2, KEAP1, CBY3, SLC22A12, CD14, OR1D5, S100B, PPCS, DPP10, CIMAP1B, MPP3, CACUL1, SNRK, PARN, CD300LB, RECQL,
ANKS4B, OTUB1, CHP1, PCNX2, FAM25A, BRI3, MRO, PPP2R5A, LKAAEAR1, HSD11B2, RADIL, C1QTNF8, SAG, CSPG4, SYNPO2, KLF11, SLC25A18, C11orf68, MMP15, FGF2, SAAL1, METTL23, TPGS1, C21orf91, MIIP,
GIMAP1, IL22, PFKFB4, SCG5, OR51T1, SRSF5, IRS2, SPATA22, DLGAP3, CD48, LHFPL1, ASB9, CD5, CLBA1, RD3, ARHGAP33, AKTIP, KIF24, PMFBP1, SPINK1, SDHA, CNFN, TMEM89, KRTAP19-5, GNB3,
HCN2, OR12D3, CMC4, ZNF746, PRPSAP2, CHRND, PPP6R2, GHRHR, HOXA6, MTUS1, DDA1, TMEM35A, GLRB, CYP7A1, SPINK13, FAM193A, HEPACAM2, XYLT2, SEZ6, RNF43, CRLF3, BOC, MDM4, TARM1, ARIH2,
TMC4, TOX, SORBS2, GAS1, SANBR, SH3PXD2A, GCSH, NR2C2, XTBD1, WHAMM, PGPEP1L, POLE4, OR1J1, MAP3K6, RBM34, H1-2, CDH4, TGFB1I1, TESMIN, H2BC14, EIF4ENIF1, ZNF451, ASPG, TMEM147, PRRC1,
KIFC2, RBM41, PLPP2, SLC23A3, CSNK1A1L, PCDHGB2, KRTAP22-2, KPNA5, BICDL1, GOLGA8M, ZNHIT1, HIPK3, OR2V2, COL18A1, SUSD6, ZNF181, KMT2A, FBXL5, COLGALT1, VNN2, CD164, HNRNPR, TSPAN18, ZSCAN31, MANSC1,
KIF2C, ZNF468, ARMC5, EEF1AKMT1, FTO, KRABD5, SYNE2, EIF4G3, USP17L13, SUB1, MTRF1, CNOT7, PLAAT2

Link: https://depmap.org/portal/cell_line/ACH-001289
